microRNA set: chromosome centromeric region
Species: Homo sapiens
Database: miEAA, miRPathDB GO Cellular component mature

microRNAs (23):
hsa-miR-100-5p, hsa-miR-1322, hsa-miR-148a-3p, hsa-miR-149-5p, hsa-miR-155-5p, hsa-miR-182-5p, hsa-miR-192-5p, hsa-miR-193b-3p, hsa-miR-21-5p, hsa-miR-210-3p, hsa-miR-215-5p, hsa-miR-30a-5p, hsa-miR-320e, hsa-miR-3613-3p, hsa-miR-3662, hsa-miR-548av-3p, hsa-miR-5683, hsa-miR-605-5p, hsa-miR-633, hsa-miR-8088, hsa-miR-885-5p, hsa-miR-92a-1-5p, hsa-miR-92a-3p
